Organism: Rattus norvegicus
Source: TISSUES (Jensen lab), experiments channel; confidence from 1 to 5 (part 5 of 5)
Aspect: BrendaTissueOBO

Genes annotated directly: confidence 0, Array | confidence 1, BodyMap; MIT, continued:
Nol3, Nos1ap, Notch1, Npr1, Npr2, Nqo1, Nr1d1, Nr2f2, Nsf, Nthl1, Nudt6, Nup107, Nvl, Oplah, Oxnad1, P2ry6, Pawr, Pcbp4, Pcsk5, Pde4d, Pde6d, Pdgfa, Pdhx, Pdk2, Pdlim3,
Pdlim5, Pdzd11, Per2, Pet100, Pfkfb3, Phaf1, Phf12, Phldb1, Pigl, Pik3ip1, Pik3r2, Pim3, Plaur, Plcb3, Plcb4, Pld2, Plk4, Plscr3, Polg2, Postn, Pparg, Ppp1r15a, Prdm2, Prg2, Ptgfrn,
Ptpn7, Ptprf, Pts, R3hcc1, Rab12, Rab33b, Rab38, Rasa2, Rasl11a, Rbp1, Rfk, Rgs1, Rgs14, Rida, Rnf157, Rpa2, Runx1, S100b, Samd4b, Scfd2, Schip1, Scly, Sdc2, Septin4, Septin8,
Sh2b2, Sipa1l1, Skic2, Slc12a7, Slc14a1, Slc19a1, Slc25a26, Slc35a1, Slc6a9, Slc7a5, Slc9a1, Slx9, Smad1, Smim12, Sox13, Sp4, Sparcl1, Spast, Sptlc1, Sqle, St3gal2, Stambp, Stat5a, Syn1, Sys1,
Syt11, Tcea2, Tdp1, Tef, Tesc, Tjp2, Tle4, Tmem120a, Tmem205, Tnn, Tns2, Togaram1, Tom1l2, Trappc14, Trim32, Tsc2, Txnl4b, Uck2, Vamp1, Vegfb, Vwf, Wasl, Wdfy1, Wt1, Xrcc5,
Xylt2, Zc3hc1, Zcchc8, Zeb1, Zfp180, Zfp426, Zhx2

Genes annotated directly: confidence 0, Array; MIT | confidence 1, BodyMap (53):
- Acvr2a (activin A receptor type 2A)
- Adgrl3 (adhesion G protein-coupled receptor L3)
- Arl10 (ARF like GTPase 10)
- Bmp3 (bone morphogenetic protein 3)
- Brca1 (BRCA1, DNA repair associated)
- Cacna2d1 (calcium voltage-gated channel auxiliary subunit alpha2delta 1)
- Cenpi (centromere protein I)
- Cenpw (centromere protein W)
- Cidea (cell death-inducing DFFA-like effector a)
- Cntnap1 (contactin associated protein 1)
- Cox8b (cytochrome c oxidase, subunit VIIIb)
- Cyp7b1 (cytochrome P450 family 7 subfamily B member 1)
- Dgkg (diacylglycerol kinase, gamma)
- Dgkh (diacylglycerol kinase, eta)
- Dock9 (dedicator of cytokinesis 9)
- Dpep1 (dipeptidase 1)
- Fam135a (family with sequence similarity 135, member A)
- Fgfr2 (fibroblast growth factor receptor 2)
- Fggy (FGGY carbohydrate kinase domain containing)
- Gk (glycerol kinase)
- Gls2 (glutaminase 2)
- Gnb5 (G protein subunit beta 5)
- Gulp1 (GULP PTB domain containing engulfment adaptor 1)
- Hgf (hepatocyte growth factor)
- Hook1 (hook microtubule-tethering protein 1)
- Igf1r (insulin-like growth factor 1 receptor)
- Igfbp6 (insulin-like growth factor binding protein 6)
- Il6 (interleukin 6)
- Kcna2 (potassium voltage-gated channel subfamily A member 2)
- Kcnj14 (potassium inwardly-rectifying channel, subfamily J, member 14)
- Lcorl (ligand dependent nuclear receptor corepressor-like)
- Manea (mannosidase, endo-alpha)
- Mfsd6 (major facilitator superfamily domain containing 6)
- Mmp12 (matrix metallopeptidase 12)
- Mmrn1 (multimerin 1)
- Mybph (myosin binding protein H)
- Nat2 (N-acetyltransferase 2)
- Nr3c2 (nuclear receptor subfamily 3, group C, member 2)
- Pfkfb4 (6-phosphofructo-2-kinase/fructose-2,6-biphosphatase 4)
- Plcb1 (phospholipase C beta 1)
- Pln (phospholamban)
- Plp1 (proteolipid protein 1)
- Ppp2r3a (protein phosphatase 2, regulatory subunit B'', alpha)
- Prkaa2 (protein kinase AMP-activated catalytic subunit alpha 2)
- Prrg1 (proline rich and Gla domain 1)
- Rbp4 (retinol binding protein 4)
- Rom1 (retinal outer segment membrane protein 1)
- Sardh (sarcosine dehydrogenase)
- Scn1b (sodium voltage-gated channel beta subunit 1)
- Scn7a (sodium voltage-gated channel alpha subunit 7)
- Slc16a7 (solute carrier family 16 member 7)
- Ucp3 (uncoupling protein 3)
- Zmat3 (zinc finger, matrin type 3)

Genes annotated directly: confidence 0, BodyMap | confidence 1, MIT (252):
Ngp, Pilrb2l9, Tmem184a, Mvb12b, Peli3, Ccrl2, Zfp347, D4ACR1_RAT, Bcl9, Vwa1, Tcf7l1, D3ZVH2_RAT, Sox17, M0RCM6_RAT, Zfp579, Mapre3, D3ZQW0_RAT, Mreg, C20h6orf136, Kctd17, Sirpal1, Zfp503, D3ZG03_RAT, Osgin1, Nek2,
Foxp3, Nrtn, Fbxl8, M0RDZ7_RAT, Ercc4, Hivep3, Cdh3, Tle2, Rps19l4, Slc16a3, Zfp385c, Abcc10, Chst14, Whrn, RT1-T24-1, Hlf, Prrt1, Emid1, Cdkn1a, E2f8, Mansc1, Ifit1, Pcgf2, Atoh8, Hyi,
Cd164l2, Bdh2, Fpr2, Sgo2, Ass1, Slc60a1, Htra3, Ier5l, Nme4, Ddah2, Harbi1, Adm2, Ggnbp1, C1h19orf47, Prr7, Ngf, Repin1, D4AAL7_RAT, Dgcr6, Rps4x-ps13, Ccdc92, LOC691918-2, Serpinf1, Nova2, Cox6b2,
Cd36l1, Gp9, Rtl6, Mpo, Clec11a, Lhfpl6, F1M6C2_RAT, Klhdc4, Gpr4, Phf19, Ecscr, Stap2, Macrod1, Plekhf1, Rita1, Rnase10, Zswim7, Trerf1, Polr3gl, Acot8, Pgap3, Oxsm, Eid2, Rps17l3, Phlda1,
Avpr1a, Sorcs2, Rpl19l1, Zbtb32, Rusc2, Otud1, Smpdl3b, Elane, Shb, Fam110a, Zfp358, Gtse1, Spred2, Tmem88, Smo, Il2ra, Spef1, Nkx2-5, Lipe, Zfp703, Camp, Nkd1, Ca11, Jsrp1, Nfatc4,
Sema4f, Rhbdf1, Pglyrp1, Foxs1, Fam110d, Sema3f, RT1-CE1, Lag3, Creb3l1, Crtc1, Slco3a1, Nudt16l1, Vsig10l, Znf768, Stmn2, Nol12, Wipi1, Pkmyt1, Slc35d1, Zfp296, Cpxm1, Rbpms2, Zdhhc8, Ydjc, Eid2b,
LOC100909797, Foxm1, Tspo2, Gata2, H1f10, Atat1, Xkr8, Aqp3, Slc4a11, Gas2l1, Tsku, Sox18, Zfp628, A0A0G2KB28_RAT, Slc22a5, Septin5, Cenpm, Palm, Ikzf5, Fam20a, Rab3a, Dhx34, Diras3, Egr3, Fzd2,
Aoc3, Nlgn2, Tmem201, Ly6h, Msc, Snai1, Chtf18, Rhov, Dync2i2, Tmem231, Upp1, Sipa1l3, Gtpbp3, Cbx2, Col11a2, Llgl2, Ciart, Endog, Tm7sf2, Snta1, Ctsg, Pou6f1, Camk2n1, Sema4c, Cdh13,
Thoc6, Sapcd2, Rtp3, Sac3d1, Taf9, Pik3r6, Npb, Cyp2s1, Ccdc120, D3ZU99_RAT, Sfn, Mef2b, Tacc2, Gpr19, Lypd3, Lad1, Kif18b, Efnb3, Arhgef15, Fgfr4, Tbkbp1, Steap3, Tbxa2r, Thbs4, Pi16,
Dennd6b, Epop, S1pr5, Cnn1, Reep6, Eef2kmt, Bco2, Fam167b, Ybx2, Gnb1l, Slc41a3, Pklr, Rflna, Zbtb47, Spsb1, D4AAY6_RAT, Tubb6, Kctd15, Tgfb2, Fxyd7, Ager, Insl3, Proser3, Hap1, Sox12,
Gata3, Pilrb-ps1

Genes annotated directly: confidence 3, Array; BodyMap; 1 more (32):
Actb, B2m, Cd74, Eef1a1, Eef2, KACB_RAT, mt-Co2, mt-Cytb, mt-Nd2, Rpl11, Rpl13, Rpl13a, Rpl14, Rpl17-2, Rpl18a, Rpl19, Rpl23, Rpl35, Rpl4, Rpl5, Rplp0, Rps11, Rps15, Rps16, Rps23,
Rps3, Rps7, Rpsa, RT1-Ba, RT1-Da, Tmsb10, Uba52

Genes annotated directly: confidence 3, BodyMap; MIT (17):
mt-Atp6, Rps29, Fau, Rplp1, Ftl1, Rpl21, mt-Atp8, Iglc1, Rps24, mt-Co3, Rps28, Rps15a, Rpl41, Rps12, RT1-Bb, Tpt1, Rps27

Genes annotated directly: confidence 2, Array | confidence 1, BodyMap; MIT (75):
- Ssbp1 (single stranded DNA binding protein 1)
- Bex3 (brain expressed X-linked 3)
- Myc (MYC proto-oncogene, bHLH transcription factor)
- Chkb (choline kinase beta)
- Ptov1 (PTOV1, extended AT-hook containing adaptor protein)
- S100a1 (S100 calcium binding protein A1)
- Pfkp (phosphofructokinase, platelet)
- Higd1a (HIG1 hypoxia inducible domain family, member 1A)
- Rabac1 (Rab acceptor 1)
- Nphp1 (nephrocystin 1)
- Uqcc2 (ubiquinol-cytochrome c reductase complex assembly factor 2)
- Tst (thiosulfate sulfurtransferase)
- Lox (lysyl oxidase)
- Flot2 (flotillin 2)
- Rraga (Ras-related GTP binding A)
- Dbi (diazepam binding inhibitor, acyl-CoA binding protein)
- Hspb1 (heat shock protein family B (small) member 1)
- Egr1 (early growth response 1)
- Pkia (cAMP-dependent protein kinase inhibitor alpha)
- Ccndbp1 (cyclin D1 binding protein 1)
- Rgcc (regulator of cell cycle)
- Rpp21 (ribonuclease P subunit p21)
- Tmem47 (transmembrane protein 47)
- Snrpd3 (small nuclear ribonucleoprotein D3 polypeptide)
- Ralb (RAS like proto-oncogene B)
- Eif4ebp1 (eukaryotic translation initiation factor 4E binding protein 1)
- Polr2f (RNA polymerase II, I and III subunit F)
- Map1lc3a (microtubule-associated protein 1 light chain 3 alpha)
- Ube2a (ubiquitin-conjugating enzyme E2A)
- Fdx1 (ferredoxin 1)
- Adh4 (alcohol dehydrogenase 4 (class II), pi polypeptide)
- Klf4 (KLF transcription factor 4)
- Gadd45a (growth arrest and DNA-damage-inducible, alpha)
- Taf6 (TATA-box binding protein associated factor 6)
- Pdcl (phosducin like)
- Acsl4 (acyl-CoA synthetase long-chain family member 4)
- Pam (peptidylglycine alpha-amidating monooxygenase)
- Ciao2b (cytosolic iron-sulfur assembly component 2B)
- Loxl1 (lysyl oxidase-like 1)
- Higd2a (HIG1 hypoxia inducible domain family, member 2A)
- Ptpro (protein tyrosine phosphatase, receptor type, O)
- Sfxn1 (sideroflexin 1)
- Sart3 (spliceosome associated factor 3, U4/U6 recycling protein)
- Uqcc4 (ubiquinol-cytochrome c reductase complex assembly factor 4)
- Fkbp2 (FKBP prolyl isomerase 2)
- Gnptg (N-acetylglucosamine-1-phosphate transferase subunit gamma)
- Eif2b3 (eukaryotic translation initiation factor 2B subunit gamma)
- Cabin1 (calcineurin binding protein 1)
- Eci1 (enoyl-CoA delta isomerase 1)
- Cyb5r3 (cytochrome b5 reductase 3)
- Gipc1 (GIPC PDZ domain containing family, member 1)
- Rcn3 (reticulocalbin 3)
- Nae1 (NEDD8 activating enzyme E1 subunit 1)
- Igbp1 (immunoglobulin binding protein 1)
- Sult1a1 (sulfotransferase family 1A member 1)
- Vps33b (VPS33B, late endosome and lysosome associated)
- Akr7a2 (aldo-keto reductase family 7, member A2)
- Tubb2b (tubulin, beta 2B class IIb)
- Cryab (crystallin, alpha B)
- Fam111a (FAM111 trypsin like peptidase A)
- Col5a2 (collagen type V alpha 2 chain)
- Ppil3 (peptidylprolyl isomerase like 3)
- Bad (BCL2-associated agonist of cell death)
- Litaf (lipopolysaccharide-induced TNF factor)
- Ccne1 (cyclin E1)
- Dad1 (defender against cell death 1)
- Fabp5 (fatty acid binding protein 5)
- Ratnp-3b (defensin rat NP-3 precursor)
- Col1a1 (collagen type I alpha 1 chain)
- Fdps (farnesyl diphosphate synthase)
- Acot7 (acyl-CoA thioesterase 7)
- Eloc (elongin C)
- Cuta (cutA divalent cation tolerance homolog)
- Maf (MAF bZIP transcription factor)
- Sart1 (spliceosome associated factor 1, recruiter of U4/U6.U5 tri-snRNP)

Genes annotated directly: confidence 3, Array; BodyMap | confidence 2, MIT (62):
- Aif1 (allograft inflammatory factor 1)
- Apoe (apolipoprotein E)
- Arpc1b (actin related protein 2/3 complex, subunit 1B)
- Atp5f1b (ATP synthase F1 subunit beta)
- Atp5f1e (ATP synthase F1 subunit epsilon)
- Btg1 (BTG anti-proliferation factor 1)
- C1qb (complement C1q B chain)
- C1r (complement C1r)
- Canx (calnexin)
- Cd48 (Cd48 molecule)
- Cd53 (Cd53 molecule)
- Cdc42 (cell division cycle 42)
- Cfp (complement factor properdin)
- Cnbp (CCHC-type zinc finger, nucleic acid binding protein)
- Coro1a (coronin 1A)
- Cox4i1 (cytochrome c oxidase subunit 4i1)
- Cox5b (cytochrome c oxidase subunit 5B)
- Cst3 (cystatin C)
- Cyba (cytochrome b-245 alpha chain)
- Ddx3x (DEAD-box helicase 3, X-linked)
- Eef1g (eukaryotic translation elongation factor 1 gamma)
- Eif3m (eukaryotic translation initiation factor 3, subunit M)
- Fcgrt (Fc gamma receptor and transporter)
- Glul (glutamate-ammonia ligase)
- Gnai2 (G protein subunit alpha i2)
- Gpx1 (glutathione peroxidase 1)
- Grn (granulin precursor)
- Hnrnpa2b1 (heterogeneous nuclear ribonucleoprotein A2/B1)
- Hsp90ab1 (heat shock protein 90 alpha family class B member 1)
- Hsp90b1 (heat shock protein 90 beta family member 1)
- Myl12a (myosin light chain 12A)
- Npm1 (nucleophosmin 1)
- Oaz1 (ornithine decarboxylase antizyme 1)
- Pfn1 (profilin 1)
- Prdx1 (peroxiredoxin 1)
- Psap (prosaposin)
- Psmb4 (proteasome 20S subunit beta 4)
- Ptma (prothymosin alpha)
- Ptprc (protein tyrosine phosphatase, receptor type, C)
- Rap1b (RAP1B, member of RAS oncogene family)
- Rpl15 (ribosomal protein L15)
- Rpl18 (ribosomal protein L18)
- Rpl22 (ribosomal protein L22)
- Rpl24 (ribosomal protein L24)
- Rpl26 (ribosomal protein L26)
- Rpl27 (ribosomal protein L27)
- Rpl27a (ribosomal protein L27A)
- Rpl29 (ribosomal protein L29)
- Rpl3 (ribosomal protein L3)
- Rpl32 (ribosomal protein L32)
- Rpl37l1 (ribosomal protein L37-like 1)
- Rpl9 (ribosomal protein L9)
- Rps13 (ribosomal protein S13)
- Rps18 (ribosomal protein S18)
- Rps2 (ribosomal protein S2)
- Rps25 (ribosomal protein s25)
- Rps3a (ribosomal protein S3a)
- Rps5 (ribosomal protein S5)
- Slc25a5 (solute carrier family 25 member 5)
- Sparc (secreted protein acidic and cysteine rich)
- Sub1 (SUB1 regulator of transcription)
- Ywhaz (tyrosine 3-monooxygenase/tryptophan 5-monooxygenase activation protein, zeta)

Genes annotated directly: confidence 0, Array; MIT (37):
- Pla2g5 (phospholipase A2, group V)
- Fmo1 (flavin containing dimethylaniline monoxygenase 1)
- Sstr4 (somatostatin receptor 4)
- Uchl1 (ubiquitin C-terminal hydrolase L1)
- Rnase3 (ribonuclease A family member 3)
- Cabp1 (calcium binding protein 1)
- Gdnf (glial cell derived neurotrophic factor)
- Hspa1a (heat shock protein family A (Hsp70) member 1A)
- Nr2f1 (nuclear receptor subfamily 2, group F, member 1)
- Cldn7 (claudin 7)
- Cntfr (ciliary neurotrophic factor receptor)
- Syt5 (synaptotagmin 5)
- Vipr1 (vasoactive intestinal peptide receptor 1)
- Cxcl14 (C-X-C motif chemokine ligand 14)
- Igfals (insulin-like growth factor binding protein, acid labile subunit)
- Mcpt8 (mast cell protease 8)
- Nptx1 (neuronal pentraxin 1)
- Gng7 (G protein subunit gamma 7)
- Chrm3 (cholinergic receptor, muscarinic 3)
- Ifitm10 (interferon induced transmembrane protein 10)
- Clba1 (clathrin binding box of aftiphilin containing 1)
- Capn8 (calpain 8)
- Gpc2 (glypican 2)
- Cdh17 (cadherin 17)
- Kcnj16 (potassium inwardly-rectifying channel, subfamily J, member 16)
- Kcnmb1 (potassium calcium-activated channel subfamily M regulatory beta subunit 1)
- Arnt2 (aryl hydrocarbon receptor nuclear translocator 2)
- Penk (proenkephalin)
- Olr59 (olfactory receptor 59)
- Cgref1 (cell growth regulator with EF hand domain 1)
- Adcy2 (adenylate cyclase 2)
- Gnaz (G protein subunit alpha z)
- Krt10 (keratin 10)
- Scg5 (secretogranin V)
- Slc23a3 (solute carrier family 23, member 3)
- Egr2 (early growth response 2)
- Guca2b (guanylate cyclase activator 2B)

Genes annotated directly: confidence 1, Array (132):
Abcc1, Adam17, Adap1, Agtr1b, Agxt, Ak3, Alas1, Ank3, Ap2b1, Arf1, Arf3, Bgn, Bpifa2f, Ca4, Cacna1a, Ccnb1, Ccnd2, Cdc34, Celsr3, Chchd6, Cited2, Cnksr2, Col1a2, Cpsf3, Crygd,
Cyp4a1, Dpf1, Echs1, Eif2s3, Emd, ENSRNOP00000051312, Errfi1, Exoc2, F1LW26_RAT, Fabp6, Fosl2, Fut1, G6pd, Gabrd, Gabrg2, Gdi1, Git1, Glra1, Gls, Gpc3, Gria2, Grin1, Grin2c, Grip2, Gstt2,
Hbg1, Hnf4a, Hspa1b, Igfbp3, IGHG1_RAT, Igll1, Il13, Itga1, Itpr3, Jak2, Kcna5, Kcnc2, Kcnh3, Klra22, Lbr, Lep, Lhcgr, LOC100360507, LOC100909593, Lss, Mag, Mapk3, Mapk8ip1, Mcpt1l1, Mcrs1,
Mdfic, Mgst2, Mogs, Mpv17l, Mrpl50, Myadm, Myh11, Myh3, Myo1e, Nalcn, Ndufa9, Nedd4, Nptx2, Npy, Nrg1, Nudc, Oxr1, Pafah1b2, Paip1, Pdyn, Pdzd4, Pfkm, Plcg1, Plcg2, Pnck,
Ppp1r10, Ppp1r9b, Ppp2ca, Ppp2r2b, Prlr, Psmd10, Renbp, Rprd2, Rragb, Sds, Sftpb, Slc34a1, Slc5a6, Smad4, Snn, Socs7, Sprr1a, Sult2a1, Svop, Syp, Tagln3, Tcf3, Tep1, Top2a, Trhr,
Tubb5, Ugt2b, Vps33a, Wbp11-2, Wdfy3, Zfp280d, Zfp622

Genes annotated directly: confidence 0, Array; BodyMap; 1 more (96):
Acp3, Ak1, Aldoc, Arhgef4, Atp1a3, Begain, C7h22orf23, Cacnb2, Cadps, Capn3, Cav3, Cdk18, Cox6a2, Cpa3, Cpe, Cpt1b, Crppa, Cspg5, Cth, Cx3cl1, Cyp2d4, Ddah1, Dlg2, Egfr, Erbb3,
Eva1a, F10, Fgfbp3, Fut2, Gfi1, Ggt1, Gja5, Gnao1, Gpr15lg, Hfe, Il10, Il1a, Kcnh2, Kcnj15, Kcnk1, Kif3c, Krt19, Lhb, Lrfn4, Lrp3, Lta, Ms4a2, Myl4, Mylk2, Myrf,
Ncs1, Nectin1, Nfasc, Nr0b2, Nr4a2, Nr4a3, Nsg1, P2rx3, Padi2, Padi4, Pcp4, Pcsk6, Pde1b, Pdpn, Pex11a, Pon1, Prkcz, Ptger3, Ptgfr, Ptpn3, Pxmp2, Rabif, Rasl11b, Reln, Resp18,
Ret, Rgs4, Rxrg, Scn4a, Shc2, Slc1a2, Slc22a3, Slc2a4, Slc41a2, Slc7a3, Syngr1, Syt3, Tlcd5, Tmem255b, Tnnt2, Trib3, Vcan, Wfdc1, Wipf3, Zfp111, Zfp423

Genes annotated directly: confidence 0, Array (289):
Sncg Camkv Hpca Tyro3 Bmp7 Cckbr Slc6a3 Slc10a2 Nipbl Mbl1 Gabre Rad51ap1 Cplx1 Pitx2 Pip Scn8a Ina Scamp1 A0A0G2K8X5_RAT Nppc Mmp11 Kcnc3 Rab11fip5 Kcnj4 Gjb5
Zfp106 Rgn Klhl41 Chrm1 Olr1 Maz Slco1a2 LOC103689933 Slc1a6 Ces1c Stmn4 Sst Gabra1 Or4c52 Homer2 Klrk1 Gzmbl2 Pak3 Cnga1 Gria4 Cyp2c11 Tap2 Tac1 Elavl4 C4bpb
Nos2 Prl8a7 Tpo Vgf Ccl11 Vom2r75 Tcf12 Kcnj3 Spam1 Prodh2 Camk2b Slc6a5 Cntn2 Gabrb1 Lenep Kat5 Taf9b Htr2c Myh9 Ceacam4 Chga Asic1 Fdxr Slc2a2 Or10al7
Calca Shank2 Htr3a Egr4 Fgf9 Itpka Spon1 Inhba Gsta3 Slc14a2 Gabra2 Dll1 Sncb Dync1i1 Nsdhl Scaf1 Htr4 Pbsn Osbpl2 Myog Glp1r P22k15 Cyp2c23 Fshr Serpinb3a
Mep1a Fcer1a Kbtbd12 Pelo Atp12a Akr1c3l1 Sele Nog Slc27a2 Tnr Kcnc1 Tnc Myt1l Slc24a2 Slc1a1 Hnmt Atp2b2 Sgk2 M0RCC9_RAT Cntn4 Gabra5 B3glct Uox Chrnb4 Cps1
Klk1c12 Cnga3 Abat Trh Chdh Trpc1 Kcnab1 Rph3al Vom1r97 Cst8 Col12a1 Nos1 Syt4 Tacr3 Ptgs2 Htr2a Cyp7a1 Hpcal4 Ptprz1 Grin3a Ghsr Tulp1 Gabra4 Kcnj6 Gnmt
Grpca Pcca Gabrb2 Vom2r53 Erbb4 Rsph1 Slc30a2 Kcna4 Pgr Wdpcp Otc Psme4 Tmt1b Prl8a4 Defb1 Sdc1 Abcc8 Ppp2r2c Frmd5 Kcnq3 Kcnj1 Hspa13 Ppp1r1a Ankrd24 Adcyap1r1
A0A0G2JT44_RAT Scn3a Cyp26b1 Ptpn21 Hand2 St6galnac3 Nlrp6 Si Rgs8 Isl1 Met Agtr2 Scn9a Folh1 Zswim8 Mt3 Syn2 Grm7 Mapk8ip2 Asmt Afp Gabbr2 Il3 Il4 Rhoxf5
Csn3 Kcnj11 A2m Purb Acvr1c Muc2 Kcnk3 Grm1 Cyp24a1 Cyp2b3 Asic2 Prkcg Crhbp Lipc Phkg1 Prpmp5 Smcp Tmem101 Lrp2 Ampd1 Spp2 Avpr2 Grik4 Dpys Slc22a1
Cgm4 Gip Magt1 Grin2a Kcnn2 Ucp1 Aadat Map3k3 Cdh8 Hbe2 Cpg1 Hal Insrr Ugt2b35 Sptbn2 Cyp1a2 Eno2 Tshr Avp Fam219b Nek9 Gnrhr Grik2 B4galt1 Cyp2g1
Adcy6 Scgb1d4 Chrm2 Crhr1 Kcnma1 Ldb3 Slit1 Tmigd3 Htr7 Ppp3cb Pcsk2 Pax4 Semg1 Cyp17a1 Tmod2 Prl A0A0G2K458_RAT Slc9a2 Dspp Gstm3-2 Kcna1 Maco1 Iqsec1 Cyp2c13 Tg
Asgr1 Dlgap1 Atp2b3 Fkbp1b Atp4a Slc17a1 Sag Bpifa2 Gabra3 Scgb1d2 Oprm1 Chrm4 Shank1 C8b

Genes annotated directly: confidence 3, Array | confidence 2, BodyMap; MIT (17):
Atp5po, Cox6a1, Cox8a, Cstb, Eif4g2, Eno1, Gapdh, Naca, Ndufb8, Pcna, Pgam1, Psma2, Rpl31, S100a10, Sem1, Tagln, Ybx3

Genes annotated directly: confidence 1, Array; MIT | confidence 0, BodyMap (12):
- Actg2 (actin gamma 2, smooth muscle)
- Bmyc (brain expressed myelocytomatosis oncogene)
- Dnajb5 (DnaJ heat shock protein family (Hsp40) member B5)
- Hnf1a (HNF1 homeobox A)
- Mphosph8 (M-phase phosphoprotein 8)
- Nr4a1 (nuclear receptor subfamily 4, group A, member 1)
- Pmepa1 (prostate transmembrane protein, androgen induced 1)
- Ppard (peroxisome proliferator-activated receptor delta)
- Pth1r (parathyroid hormone 1 receptor)
- Sema6b (semaphorin 6B)
- Speg (striated muscle enriched protein kinase)
- Stx1a (syntaxin 1A)

Genes annotated directly: confidence 0, Array; BodyMap (38):
Acsm3, Ambp, Amelx, Azgp1, Bhmt, Calb1, Cblif, Ccdc141, Cckar, Cryba1, Cyp2c6, Cyp2e1, Cyp4a8, Dnase1, F2, Faah, Fabp1, Fga, Fgb, Fgg, Hpd, Mobp, Myh7, Myl2, Pllp,
Ppp1r9a, Prss8, Pzp2, Rab3c, Rup2, S100g, Sack1f, Serpina1, Slc13a2, Slc15a1, Stx1b, Tgm4, Tpbpa

Genes annotated directly: confidence 2, BodyMap | confidence 0, MIT (27):
Arhgap5, Atp13a3, Cdv3l1, F1LXX7_RAT, H2ac20, H3c1, Hist1h2ah, Hist1h4a, LOC684762-3, M0R6V5_RAT, M6pr, Ms4a6bl1, Msr1, Mtrfr, Myl11, Odf2l, Pak2, Phf6, Ptp4a1, Q7TQ77_RAT, Rpl24l1, Rpl37, Rps19, Scai, Sdr39u1,
Sdr9c7, Uevld

Genes annotated directly: confidence 3, BodyMap | confidence 1, MIT (25):
- D3ZMS7_RAT
- Cd163 (CD163 molecule)
- Rpl39 (ribosomal protein L39)
- H4c14 (H4 clustered histone 14)
- Son (SON DNA and RNA binding protein)
- LOC100360087 (ferritin light chain 1-like)
- Tax1bp1 (Tax1 binding protein 1)
- Axl (Axl receptor tyrosine kinase)
- Ifi27l2a (interferon, alpha-inducible protein 27 like 2A)
- Cd5l (Cd5 molecule-like)
- Macf1 (microtubule-actin crosslinking factor 1)
- Serpinb6b (serine (or cysteine) peptidase inhibitor, clade B, member 6b)
- Tent5c (terminal nucleotidyltransferase 5C)
- Gpnmb (glycoprotein nmb)
- Rarres1 (retinoic acid receptor responder 1)
- Itga4 (integrin subunit alpha 4)
- H1f4 (H1.4 linker histone, cluster member)
- D4A4W9_RAT
- Dock2 (dedicator of cytokinesis 2)
- Dstn (destrin, actin depolymerizing factor)
- Rps18l1 (ribosomal protein S18-like 1)
- Lilrb3 (leukocyte immunoglobulin like receptor B3)
- Stk17b (serine/threonine kinase 17b)
- Iqgap1 (IQ motif containing GTPase activating protein 1)
- Hist2h4a (histone cluster 2 H4 family member A)

Genes annotated directly: confidence 1, Array | confidence 2, BodyMap; MIT (27):
- Aqp1 (aquaporin 1)
- Arf5 (ARF GTPase 5)
- Cxcl10 (C-X-C motif chemokine ligand 10)
- Dgkz (diacylglycerol kinase zeta)
- Gas6 (growth arrest specific 6)
- Grk2 (G protein-coupled receptor kinase 2)
- Grk6 (G protein-coupled receptor kinase 6)
- Hnrnpd (heterogeneous nuclear ribonucleoprotein D)
- Lbh (LBH regulator of WNT signaling pathway)
- M0RC23_RAT
- mt-Nd6 (NADH dehydrogenase 6, mitochondrial)
- Mvp (major vault protein)
- Pdia4 (protein disulfide isomerase family A, member 4)
- Pik3cd (phosphatidylinositol-4,5-bisphosphate 3-kinase, catalytic subunit delta)
- Pitpna (phosphatidylinositol transfer protein, alpha)
- Prkar1a (protein kinase cAMP-dependent type I regulatory subunit alpha)
- Ptbp1 (polypyrimidine tract binding protein 1)
- Rab7a (RAB7A, member RAS oncogene family)
- Septin1 (septin 1)
- Serping1 (serpin family G member 1)
- Serpinh1 (serpin family H member 1)
- Slc4a1 (solute carrier family 4 member 1 (Diego blood group))
- Syk
- Syngr2 (synaptogyrin 2)
- Tmem59 (transmembrane protein 59)
- Tp53 (tumor protein p53)
- Tuba4a (tubulin, alpha 4A)

Genes annotated directly: confidence 1, Array; MIT | confidence 3, BodyMap (6):
Csnk1a1 Cp Lyn Pten Sell Cela1

Genes annotated directly: confidence 1, Array | confidence 0, MIT (10):
- Alpl (alkaline phosphatase, biomineralization associated)
- Arc (activity-regulated cytoskeleton-associated protein)
- Cdh22 (cadherin 22)
- Cngb1 (cyclic nucleotide gated channel subunit beta 1)
- Cox4i2 (cytochrome c oxidase subunit 4i2)
- Gpr161 (G protein-coupled receptor 161)
- Igf2 (insulin-like growth factor 2)
- Map1a (microtubule-associated protein 1A)
- P2rx2 (purinergic receptor P2X 2)
- Rab3b (RAB3B, member RAS oncogene family)

Genes annotated directly: confidence 1, MIT (56):
D3ZZ95_RAT, Agbl4, F1M7B3_RAT, D3ZTT9_RAT, Msto1, Slpi-ps1, Ccdc107, Acd, D4A1Q0_RAT, Adgrv1, M0R692_RAT, D3ZV50_RAT, D4A1Z2_RAT, Lcn2, M0R866_RAT, ENSRNOP00000041638, Rpl23al1, Rpl23a-ps20, Slc33a2, Cldn5, Rpl36l2, Rps8-ps17, F1M6G3_RAT, Glmp, ENSRNOP00000065457,
Smim24, ENSRNOP00000066952, Gng5-ps3, Gp1bb, D3ZN79_RAT, D3ZHP8_RAT, Cox11, D4A269_RAT, Fpr3, Mcpt1, Rpl36al1, ENSRNOP00000064187, LOC100362384, LOC100359916, ENSRNOP00000048883, D3ZRI8_RAT, RT1-N2, Elobl7, Snrpgl1, A0A0H2UHJ3_RAT, Zdhhc12, Tmsb10-ps6, Rnf208, Sap18-ps1, Rnf11,
Inka1, Adamts13, Lamtor4, D4A9Q3_RAT, ENSRNOP00000067339, Preb

Genes annotated directly: confidence 1, BodyMap | confidence 2, MIT (13):
Atp5mpl Chmp4b D3ZJD3_RAT Fbl Hcfc1r1 Klf2 Pkn3 Ramp2 rCG_21069 Rhog Rnasek RT1-A2 Taf3

Genes annotated directly: confidence 1, Array | confidence 0, BodyMap; MIT (26):
- Pfkfb1 (6-phosphofructo-2-kinase/fructose-2,6-biphosphatase 1)
- Ces1d (carboxylesterase 1D)
- Pde4a (phosphodiesterase 4A)
- Slc2a5 (solute carrier family 2 member 5)
- Map6 (microtubule-associated protein 6)
- Map2 (microtubule-associated protein 2)
- Kcnd3 (potassium voltage-gated channel subfamily D member 3)
- Mapt (microtubule-associated protein tau)
- Cacna1c (calcium voltage-gated channel subunit alpha1 C)
- Ndrg4 (NDRG family member 4)
- Hist1h2af (histone cluster 1 H2A family member F)
- Jag2 (jagged canonical Notch ligand 2)
- Gfap (glial fibrillary acidic protein)
- Igfbp2 (insulin-like growth factor binding protein 2)
- Ednrb (endothelin receptor type B)
- Srd5a1 (steroid 5 alpha-reductase 1)
- Cd5 (Cd5 molecule)
- Prkar1b (protein kinase cAMP-dependent type I regulatory subunit beta)
- Itga7 (integrin subunit alpha 7)
- Acvr2b (activin A receptor type 2B)
- Apoc3 (apolipoprotein C3)
- Coxfa4l2 (cytochrome c oxidase hypoxia associated subunit FA4L2)
- Map1b (microtubule-associated protein 1B)
- Cacna1d (calcium voltage-gated channel subunit alpha1 D)
- Gnrh1 (gonadotropin releasing hormone 1)
- Efemp1 (EGF-like fibulin extracellular matrix protein 1)

Genes annotated directly: confidence 0, Array; BodyMap | confidence 1, MIT (19):
- C8h15orf61 (similar to human chromosome 15 open reading frame 61)
- Cpz (carboxypeptidase Z)
- Csdc2 (cold shock domain containing C2)
- Dlg4 (discs large MAGUK scaffold protein 4)
- Dusp5 (dual specificity phosphatase 5)
- Efna1 (ephrin A1)
- Fos (Fos proto-oncogene, AP-1 transcription factor subunit)
- Gchfr (GTP cyclohydrolase I feedback regulator)
- Lum (lumican)
- Ngfr (nerve growth factor receptor)
- Nrgn (neurogranin)
- Nrxn2 (neurexin 2)
- Olfm1 (olfactomedin 1)
- Sh3gl2 (SH3 domain containing GRB2 like 2, endophilin A1)
- Slc6a12 (solute carrier family 6 member 12)
- Sts (steroid sulfatase)
- Tmem53 (transmembrane protein 53)
- Zfp580 (zinc finger protein 580)
- Zfp775 (zinc finger protein 775)

Genes annotated directly: confidence 3, Array (12):
Amy2a3 Rpl7a-2 Rpl8 Zfp36l1 Pgk1 Ppial4d Rack1-2 Hbb-b1 LOC687780-2 Rps8 Hspe1 Ssr4

Genes annotated directly: confidence 1, Array | confidence 0, BodyMap (11):
Ahsg, Apob, Ckmt1, Flnc, Ghrh, Gria1, Lin7a, Myl7, Nppa, Snap25, Tnni3

Genes annotated directly: confidence 2, Array (47):
- Abracl (ABRA C-terminal like)
- Ahnak (AHNAK nucleoprotein)
- Aldoa (aldolase, fructose-bisphosphate A)
- Amfr (autocrine motility factor receptor)
- Atp6ap1 (ATPase H+ transporting accessory protein 1)
- Bdnf (brain-derived neurotrophic factor)
- Capza2 (capping actin protein of muscle Z-line subunit alpha 2)
- Cebpb (CCAAT/enhancer binding protein beta)
- Clec9a (C-type lectin domain containing 9A)
- Copb1 (coat protein complex I subunit beta 1)
- Copb2 (coat protein complex I subunit beta 2)
- Cox7b (cytochrome c oxidase subunit 7B)
- Csde1 (cold shock domain containing E1)
- Dkc1 (dyskerin pseudouridine synthase 1)
- Drd3 (dopamine receptor D3)
- Eif4e (eukaryotic translation initiation factor 4E)
- Emb (embigin)
- Glud1 (glutamate dehydrogenase 1)
- Huwe1 (HECT, UBA and WWE domain containing E3 ubiquitin protein ligase 1)
- Idh3g (isocitrate dehydrogenase (NAD(+)) 3 non-catalytic subunit gamma)
- Klrd1 (killer cell lectin like receptor D1)
- LOC103690022
- Ly6c (Ly6-C antigen)
- Mif (macrophage migration inhibitory factor)
- Mrfap1 (Morf4 family associated protein 1)
- Mrps6 (mitochondrial ribosomal protein S6)
- Mtch2 (mitochondrial carrier 2)
- Mtfr2 (mitochondrial fission regulator 2)
- Ndufa3 (NADH:ubiquinone oxidoreductase subunit A3)
- Pi4ka (phosphatidylinositol 4-kinase alpha)
- Psma7 (proteasome 20S subunit alpha 7)
- Psmb3 (proteasome 20S subunit beta 3)
- Ptms (parathymosin)
- Samd1 (sterile alpha motif domain containing 1)
- Selenow-2
- Sfpq (splicing factor proline and glutamine rich)
- Slc6a17 (solute carrier family 6 member 17)
- Smarcb1 (SWI/SNF related BAF chromatin remodeling complex subunit B1)
- Tle5 (TLE family member 5, transcriptional modulator)
- Tmbim6 (transmembrane BAX inhibitor motif containing 6)
- Trim63 (tripartite motif containing 63)
- Tuba1a (tubulin, alpha 1A)
- Ube2b (ubiquitin-conjugating enzyme E2B)
- Ywhah (tyrosine 3-monooxygenase/tryptophan 5-monooxygenase activation protein, eta)
- Ywhaq (tyrosine 3-monooxygenase/tryptophan 5-monooxygenase activation protein, theta)
- Zfp36 (zinc finger protein 36)
- Zfp706 (zinc finger protein 706)

Genes annotated directly: confidence 0, Array | confidence 1, BodyMap (7):
- Hsd3b5 (hydroxy-delta-5-steroid dehydrogenase, 3 beta- and steroid delta-isomerase 5)
- Thrsp (thyroid hormone responsive)
- Akr1d1 (aldo-keto reductase family 1, member D1)
- Myl1 (myosin, light chain 1)
- Arr3 (arrestin 3)
- Aldob (aldolase, fructose-bisphosphate B)
- Akr1c14 (aldo-keto reductase family 1, member C14)

Genes annotated directly: confidence 0, Array | confidence 2, BodyMap; MIT (9):
Cd36, Cdc25b, Csk, Ifngr1, Laptm4a, Max, Rab8a, S1pr1, Tgfb1

Genes annotated directly: confidence 2, Array; MIT | confidence 1, BodyMap (6):
- Atp5f1d (ATP synthase F1 subunit delta)
- F1LME6_RAT
- Flot1 (flotillin 1)
- Gpx4 (glutathione peroxidase 4)
- Hba-a1 (hemoglobin alpha, adult chain 1)
- Stmn1 (stathmin 1)

Genes annotated directly: confidence 1, Array; BodyMap (4):
Pnoc, Ins2, Ttr, Chrna7

Genes annotated directly: confidence 3, BodyMap | confidence 0, MIT (13):
Ctrb1, H1f1, H4f3, H3f3c, ENSRNOP00000041966, LOC100361180, Cela3b, H4f16, Rn18s, Rps26l6, LOC684762-5, Hist2h4a-2, Ctrl

Genes annotated directly: confidence 2, Array | confidence 3, BodyMap (4):
- Cpb1 (carboxypeptidase B1)
- Pnlip (pancreatic lipase)
- Prss1 (serine protease 1)
- Sycn (syncollin)

Term: spleen
A highly vascular ductless organ that is located in the left abdominal region near the stomach or intestine of most vertebrates and is concerned with final destruction of red blood cells, filtration and storage of blood, and production of lymphocytes.
Identifier: BTO:0001281
Parent terms: is a lymphoid tissue; is a viscus; part of immune system
